# negative regulation of vasoconstriction

Organism: Homo sapiens
Source: Gene Ontology annotations
Aspect: biological process
Evidence codes: IDA direct assay; IEA electronic annotation; IMP mutant phenotype; ISS sequence or structural similarity

Any process that stops, prevents, or reduces the frequency, rate or extent of vasoconstriction.

Genes annotated directly (9):
- ADM (adrenomedullin): involved in, IDA PMID:11410113
- BMPR2 (bone morphogenetic protein receptor type 2): involved in, ISS; IEA
- ITGA4 (integrin subunit alpha 4): involved in, IMP PMID:35802072; IEA
- ITGA9 (integrin subunit alpha 9): involved in, IMP PMID:35802072; IEA
- ITGB1 (integrin subunit beta 1): involved in, IMP PMID:35802072
- LEP (leptin): involved in, IEA
- MMP2 (matrix metallopeptidase 2): involved in, IEA
- MTNR1B (melatonin receptor 1B): involved in, IEA
- SVEP1 (sushi, von Willebrand factor type A, EGF and pentraxin domain containing 1): involved in, IMP PMID:35802072

Further genes annotated to more specific terms (3):
DOCK4, DOCK5, STUB1

Identifier: GO:0045906
Synonyms: down regulation of vasoconstriction; down-regulation of vasoconstriction; downregulation of vasoconstriction
Parent terms: is a regulation of vasoconstriction; is a negative regulation of multicellular organismal process
Regulates: negatively regulates vasoconstriction
Child terms with annotated genes: negative regulation of vascular associated smooth muscle contraction (3)
